Disease: familial clubfoot due to PITX1 point mutation
Species: Homo sapiens
Database: GenCC gene-disease validity submissions
Identifier: MONDO:0017383

Genes (1):
- PITX1 (paired like homeodomain 1): strong (autosomal dominant, PanelApp Australia) PMID:18950742 PMID:21775501; supportive (autosomal dominant, Orphanet) PMID:18950742
